Compounds and their targets, DrugCentral
Organism: Homo sapiens

piroxicam: PTGS2 (inhibitor; mechanism of action; pIC50 4.7; enzyme); PTGS1 (inhibitor; mechanism of action; pIC50 5.18; enzyme)
suprofen: PTGS2 (inhibitor; mechanism of action; pIC50 5.06; enzyme); PTGS1 (inhibitor; mechanism of action; pIC50 5.96; enzyme); CYP2C9 (pKi 4.347; enzyme)
fenoprofen: PTGS2 (inhibitor; mechanism of action; pIC50 5.23; enzyme); PTGS1 (inhibitor; mechanism of action; pIC50 5.36; enzyme); SLC5A8 (inhibitor; pIC50 4.57; transporter)
etodolac: PTGS2 (inhibitor; mechanism of action; pIC50 5.7; enzyme); PTGS1 (pIC50 5.577; enzyme)
floctafenine: PTGS2 (inhibitor; mechanism of action; pIC50 5.959; enzyme); PTGS1 (inhibitor; mechanism of action; pIC50 6.268; enzyme)
loxoprofen: PTGS2 (inhibitor; mechanism of action; pIC50 5; enzyme); PTGS1 (inhibitor; mechanism of action; pIC50 5.19; enzyme)
ketoprofen: PTGS2 (inhibitor; mechanism of action; pIC50 6.62; enzyme); PTGS1 (inhibitor; mechanism of action; pIC50 7.33; enzyme)
nepafenac: PTGS2 (inhibitor; mechanism of action; pIC50 6.82; enzyme); PTGS1 (inhibitor; mechanism of action; pIC50 6.6; enzyme)
meloxicam: PTGS2 (inhibitor; mechanism of action; pIC50 6.8; enzyme); PTGS1 (pIC50 5.85; enzyme)
ketorolac: PTGS2 (inhibitor; mechanism of action; pIC50 6.9; enzyme); PTGS1 (inhibitor; mechanism of action; pIC50 9.72; enzyme); PAK1 (pIC50 4.44; kinase)
tiaprofenic acid: PTGS2 (inhibitor; mechanism of action; pIC50 7.1; enzyme); PTGS1 (inhibitor; mechanism of action; pIC50 5.9; enzyme)
dexketoprofen: PTGS2 (inhibitor; mechanism of action; pIC50 7.57; enzyme); PTGS1 (inhibitor; mechanism of action; pIC50 8.72; enzyme)
imrecoxib: PTGS2 (inhibitor; mechanism of action; pIC50 7.824; enzyme)
carprofen: PTGS2 (inhibitor; mechanism of action; pIC50 7; enzyme); PTGS1 (pIC50 4.88; enzyme); C5 (pKd 6.24; secreted)
bromfenac: PTGS2 (inhibitor; mechanism of action; pIC50 8.4; enzyme); PTGS1 (inhibitor; mechanism of action; pIC50 8.29; enzyme)
cefonicid: PTGS2 (pIC50 4.48; enzyme); MMP9 (pIC50 5.04; enzyme); SSTR4 (pIC50 4.24; gpcr)
isoxicam: PTGS2 (pIC50 5.2; enzyme); PTGS1 (pIC50 5.1; enzyme)
oxacillin: PTGS2 (pIC50 5.85; enzyme); PTGS1 (pIC50 7.02; enzyme); PDE11A (pIC50 5.04; enzyme)
esflurbiprofen: PTGS2 (pIC50 6.04; enzyme)
mofezolac: PTGS2 (pIC50 6.36; enzyme); PTGS1 (pIC50 8.85; enzyme)
fluostigmine: PTGS2 (pKi 6.77; enzyme); ACHE (inhibitor; mechanism of action; pKi 5.22; enzyme); CTSA (pIC50 5; enzyme)
zomepirac: PTGS2 (pKi 7.018; enzyme); PTGS1 (pKi 6.367; enzyme)
parathyroid hormone: PTH1R (agonist; mechanism of action; gpcr)
teriparatide: PTH1R (agonist; mechanism of action; pIC50 7.4; gpcr); PTH2R (agonist; pIC50 7.8; gpcr)
abaloparatide: PTH1R (agonist; mechanism of action; pIC50 9.7; gpcr)
chloropyramine: PTK2 (pKd 6.24; kinase)
trypan blue: PTPN1 (pIC50 5.41; enzyme)
evans blue: PTPN1 (pIC50 5.89; enzyme); ENPP2 (pKi 6.08; enzyme)
aminosalicylic acid: PTPN1 (pKd 2.92; enzyme); PTGS1 (inhibitor; mechanism of action; enzyme); PTGS2 (inhibitor; mechanism of action; enzyme)
metacycline: RAD52 (pIC50 5.7; nuclear other)
erenumab: RAMP1 (antibody binding; mechanism of action; pKi 10.699; gpcr); CALCRL (antibody binding; mechanism of action; pKi 10.699; gpcr)
acitretin: RARA (agonist; mechanism of action; nuclear hormone receptor); ABCB11 (pIC50 4.74; transporter); RARG (agonist; mechanism of action; nuclear hormone receptor)
etretinate: RARA (agonist; mechanism of action; nuclear hormone receptor); RXRG (agonist; mechanism of action; nuclear hormone receptor)
tazarotene: RARA (agonist; mechanism of action; pEC50 7.2; nuclear hormone receptor); RARB (agonist; mechanism of action; pEC50 9.1; nuclear hormone receptor); RARG (agonist; mechanism of action; pEC50 7.4; nuclear hormone receptor)
trifarotene: RARA (agonist; pEC50 6.3; nuclear hormone receptor); RARB (agonist; pEC50 6.9; nuclear hormone receptor); RARG (agonist; mechanism of action; pEC50 8.11; nuclear hormone receptor)
tamibarotene: RARA (pIC50 7.11; nuclear hormone receptor); RARB (agonist; pEC50 6.63; nuclear hormone receptor); RARG (agonist; pEC50 6.23; nuclear hormone receptor)
retinol acetate: RBP4 (pKd 6.74; secreted)
vitamin A palmitate: RBP4 (pKd 6.74; secreted)
remikiren: REN (inhibitor; mechanism of action; pIC50 9.155; enzyme)
amitriptylinoxide: RET (pIC50 5; kinase)
